Organism: Candida tropicalis MYA-3404
Source: Gene Ontology annotations
Aspect: biological process
Evidence codes: IEA electronic annotation

Genes annotated directly (1):
- ERG6 (sterol 24-C-methyltransferase): acts upstream of or within, IEA

GO term: zymosterol metabolic process
The chemical reactions and pathways involving zymosterol, (5alpha-cholesta-8,24-dien-3beta-ol).
Identifier: GO:0036196
Parent terms: is a sterol metabolic process; is a secondary alcohol metabolic process
